Set: abnormal gamma-delta intraepithelial t cell morphology
Species: Mus musculus (genes given as human orthologs)
Database: Harmonizome dataset MPO Gene-Phenotype Associations
Description: any structural anomaly of a gamma-delta T cell present in columnar epithelia such as in the gastrointestinal tract; intraepithelial T cells often have distinct developmental pathways and activation requirements (Mammalian Phenotype Ontology, MP_0008349)
Link: http://www.informatics.jax.org/searches/Phat.cgi?id=MP:0008349
Set type: phenotype
Association: gene-phenotype associations from phenotyping studies of knockout mice
Measurement: association by various assays depending on phenotype

Genes (15):
ABCB1, B2M, CCL25, CCR10, CCR9, CD247, CD8A, CD8B, IKZF1, IL15, IL15RA, IL2, IL2RG, LCK, PTPRC
